GO term: NADP+ binding
Species: Candida dubliniensis CD36
Database: Gene Ontology annotations
Description: Binding to the oxidized form, NADP+, of nicotinamide-adenine dinucleotide phosphate, a coenzyme involved in many redox and biosynthetic reactions.
Identifier: GO:0070401
Synonyms: NADP (oxidized) binding; oxidized NADP binding; oxidized nicotinamide adenine dinucleotide phosphate binding
Parent terms: is a anion binding; is a NADP binding
Aspect: molecular function
Evidence codes: IEA electronic annotation

Genes annotated directly (1):
- ARG5,6 (bifunctional acetylglutamate kinase/N-acetyl-gamma-glutamyl-phosphate reductase): enables, IEA
